MP:0004754 abnormal kidney collecting duct morphology
Mus musculus, Enrichr library MGI Mammalian Phenotype 2017

Set type: genes associated with a phenotype

Genes (15):
- Akap11 (A kinase anchor protein 11)
- Dchs1 (dachsous cadherin related 1)
- Fat4 (FAT atypical cadherin 4)
- Gpc3 (glypican 3)
- Igf2bp1 (insulin-like growth factor 2 mRNA binding protein 1)
- Itga3 (integrin alpha 3)
- Kl (klotho)
- Mmp17 (matrix metallopeptidase 17)
- Prickle1 (prickle planar cell polarity protein 1)
- Pkd1 (polycystin 1, transient receptor potential channel interacting)
- Ptgs2 (prostaglandin-endoperoxide synthase 2)
- Rhcg (Rh family C glycoprotein)
- Stag1 (STAG1 cohesin complex component)
- Wdpcp (WD repeat containing planar cell polarity effector)
- Wnt9b (WNT family member 9B)
